Organism: Rattus norvegicus
Source: Rat Genome Database disease ontology annotations
Evidence codes: ISO sequence orthology

Genes annotated directly (1):
- Ikbkg (inhibitor of nuclear factor kappa B kinase regulatory subunit gamma): ISO from ClinVar PMID:11590134

Disease: hypomelanosis of Ito
A skin disease that is characterized by distinctive skin changes, in which areas of the body lack skin color (hypopigmentation).
Identifier: DOID:3156
Synonyms: Bloch-Siemans syndrome; HMI; incontinentia pigmenti achromians; incontinentia pigmenti achromians syndrome; incontinentia pigmenti syndrome; incontinentia pigmenti, type I
Parent terms: is a Bloch-Sulzberger syndrome; is a Hypopigmentation
